# EIF4E

Organism: Homo sapiens
Source: miEAA, NPInter mature

microRNAs (58):
- hsa-miR-1183
- hsa-miR-1197
- hsa-miR-1208
- hsa-miR-1246
- hsa-miR-1251-5p
- hsa-miR-1269a
- hsa-miR-1279
- hsa-miR-1284
- hsa-miR-1288-3p
- hsa-miR-130a-3p
- hsa-miR-139-3p
- hsa-miR-141-3p
- hsa-miR-144-3p
- hsa-miR-16-1-3p
- hsa-miR-16-2-3p
- hsa-miR-181d-5p
- hsa-miR-19a-3p
- hsa-miR-19b-1-5p
- hsa-miR-19b-2-5p
- hsa-miR-200a-3p
- hsa-miR-2052
- hsa-miR-224-3p
- hsa-miR-23a-3p
- hsa-miR-23b-3p
- hsa-miR-298
- hsa-miR-3134
- hsa-miR-3146
- hsa-miR-3163
- hsa-miR-3169
- hsa-miR-3199
- hsa-miR-323b-3p
- hsa-miR-340-3p
- hsa-miR-365a-3p
- hsa-miR-373-3p
- hsa-miR-374a-3p
- hsa-miR-374b-3p
- hsa-miR-376c-3p
- hsa-miR-4275
- hsa-miR-4320
- hsa-miR-4328
- hsa-miR-466
- hsa-miR-486-3p
- hsa-miR-493-3p
- hsa-miR-505-3p
- hsa-miR-539-5p
- hsa-miR-548c-3p
- hsa-miR-548o-3p
- hsa-miR-548u
- hsa-miR-582-3p
- hsa-miR-590-3p
- hsa-miR-600
- hsa-miR-616-3p
- hsa-miR-618
- hsa-miR-626
- hsa-miR-641
- hsa-miR-656-3p
- hsa-miR-769-3p
- hsa-miR-873-5p
